Organism: Mus musculus
Source: Alliance of Genome Resources curated wild-type expression
Aspect: anatomical structure

Genes expressed here (2):
- Rara (retinoic acid receptor, alpha): (TS21, RNA in situ) PMID:10842077
- Sox9 (SRY (sex determining region Y)-box 9): (TS21, RNA in situ) PMID:20034107

Structure: hindlimb digit 2 metatarsus pre-cartilage condensation
Identifier: EMAPA:17727
Parent terms: is a metatarsus pre-cartilage condensation; part of hindlimb digit 2 mesenchyme
